HP_THORACIC_SCOLIOSIS
Homo sapiens, MSigDB 2026.2.Hs, Human Phenotype Ontology

Thoracic scoliosis

Exact source: HP:0002943

Members (55):
- PRKG2 (protein kinase cGMP-dependent 2)
- MSL2 (MSL complex subunit 2)
- PLK4 (polo like kinase 4)
- BAG3 (BAG cochaperone 3)
- MYPN (myopalladin)
- WDR81 (WD repeat domain 81)
- ITCH (itchy E3 ubiquitin protein ligase)
- PEX5 (peroxisomal biogenesis factor 5)
- ADGRG6 (adhesion G protein-coupled receptor G6)
- MARK2 (microtubule affinity regulating kinase 2)
- ERLIN1 (ER lipid raft associated 1)
- AEBP1 (AE binding protein 1)
- IARS2 (isoleucyl-tRNA synthetase 2, mitochondrial)
- TPM2 (tropomyosin 2)
- MTRFR (mitochondrial translation release factor in rescue)
- MYH7 (myosin heavy chain 7)
- GNS (glucosamine (N-acetyl)-6-sulfatase)
- PYCR2 (pyrroline-5-carboxylate reductase 2)
- SCN4A (sodium voltage-gated channel alpha subunit 4)
- HINT1 (histidine triad nucleotide binding protein 1)
- COG1 (component of oligomeric golgi complex 1)
- ACTA1 (actin alpha 1, skeletal muscle)
- RAB5IF (RAB5 interacting factor)
- PCGF2 (polycomb group ring finger 2)
- KMT2D (lysine methyltransferase 2D)
- PIK3R2 (phosphoinositide-3-kinase regulatory subunit 2)
- SPRTN (SprT-like N-terminal domain)
- EXTL3 (exostosin like glycosyltransferase 3)
- MOGS (mannosyl-oligosaccharide glucosidase)
- NFIX (nuclear factor I X)
- NKX3-2 (NK3 homeobox 2)
- DES (desmin)
- RAB3GAP2 (RAB3 GTPase activating non-catalytic protein subunit 2)
- DMD (dystrophin)
- TBX5 (T-box transcription factor 5)
- NEK9 (NIMA related kinase 9)
- ZFX (zinc finger protein X-linked)
- GDF3 (growth differentiation factor 3)
- TUBB3 (tubulin beta 3 class III)
- SOX9 (SRY-box transcription factor 9)
- PUF60 (poly(U) binding splicing factor 60)
- SOX5 (SRY-box transcription factor 5)
- TPM3 (tropomyosin 3)
- ALMS1 (ALMS1 centrosome and basal body associated protein)
- PLOD1 (procollagen-lysine,2-oxoglutarate 5-dioxygenase 1)
- SERPINH1 (serpin family H member 1)
- DMRT2 (doublesex and mab-3 related transcription factor 2)
- RBBP8 (RB binding protein 8, endonuclease)
- KDM6A (lysine demethylase 6A)
- SGCA (sarcoglycan alpha)
- ZMPSTE24 (zinc metallopeptidase STE24)
- VPS13B (vacuolar protein sorting 13 homolog B)
- LMNA (lamin A/C)
- NOTCH3 (notch receptor 3)
- CUL7 (cullin 7)
